CDIPT (Homo sapiens): relations recorded in MSigDB transcription factor motif sets

CDIPT has its expression controlled by GTF2A1; GTF2A2; MAZ; RFX1; SP1.